Organism: Schizosaccharomyces pombe
Source: PomBase single-locus phenotype annotations

Genes whose perturbation gives this phenotype (1):
- mob1 (Sid2-Mob1 kinase complex regulatory subunit Mob1): mob1delta (deletion, microscopy) PMID:10769201

Phenotype: normal mitotic spindle morphology
A physical cellular phenotype observed in the vegetative growth phase of the life cycle in which the size, shape, or structure of all or part of the mitotic spindle is normal (i.e. indistinguishable from wild type).
Identifier: FYPO:0007106
Synonyms: normal mitotic spindle morphology during vegetative growth; normal spindle morphology during mitosis; normal spindle morphology during mitotic cell cycle
Parent terms: is a normal subcellular component during vegetative growth
